UBE2W
Homo sapiens, miEAA, NPInter mature

microRNAs (39):
hsa-miR-192-3p, hsa-miR-942-5p, hsa-miR-3185, hsa-miR-944, hsa-miR-548x-3p, hsa-miR-130b-3p, hsa-miR-135a-3p, hsa-miR-500a-3p, hsa-miR-3145-3p, hsa-miR-629-3p, hsa-miR-335-3p, hsa-miR-301b-3p, hsa-miR-634, hsa-miR-590-3p, hsa-miR-1972, hsa-miR-888-3p, hsa-miR-146b-3p, hsa-miR-130a-3p, hsa-miR-7-1-3p, hsa-miR-300, hsa-miR-381-3p, hsa-miR-548f-3p, hsa-miR-141-3p, hsa-miR-146a-3p, hsa-miR-9-3p,
hsa-miR-454-3p, hsa-miR-511-5p, hsa-miR-592, hsa-miR-570-3p, hsa-miR-361-3p, hsa-miR-301a-3p, hsa-miR-7-2-3p, hsa-miR-548e-3p, hsa-miR-548u, hsa-miR-3065-3p, hsa-miR-589-3p, hsa-miR-548a-3p, hsa-miR-3183, hsa-miR-3163
